TOMM20 (Homo sapiens): relations recorded in curated interaction databases

TOMM20 interacts with ABCC2 (BioGRID) [PMID 22939629]; ABCD3 (IntAct/BioGRID) [PMID 29568061]; ABCE1 (BioGRID) [PMID 25659154]; ABR (IntAct/BioGRID) [PMID 29568061]; ACBD3 (IntAct/BioGRID) [PMID 29568061]; ACBD5 (IntAct/BioGRID) [PMID 29568061]; ACTR5 (IntAct/BioGRID) [PMID 26496610]; AFG3L2 (IntAct/BioGRID) [PMID 29568061]; AGO2 (IntAct/BioGRID) [PMID 29568061]; AGO3 (IntAct/BioGRID) [PMID 29568061]; AIP (HPRD) [PMID 14557246]; AKAP1 (IntAct/BioGRID) [PMID 29568061, 34079125]; ALDH3A2 (IntAct/BioGRID) [PMID 29568061]; APC (IntAct/BioGRID) [PMID 29568061]; APOA1 (IntAct/BioGRID/HPRD) [PMID 16169070]; ARMCX3 (IntAct/BioGRID) [PMID 29568061]; ATG16L1 (BioGRID) [PMID 30196744]; ATP5F1C (IntAct/BioGRID) [PMID 29568061]; ATP5PB (IntAct/BioGRID) [PMID 22939629, 29568061]; ATP5PD (IntAct/BioGRID) [PMID 29568061]; ATP5PF (IntAct/BioGRID) [PMID 29568061]; ATP5PO (IntAct/BioGRID) [PMID 29568061]; ATPAF1 (IntAct/BioGRID) [PMID 29568061]; ATXN1 (IntAct/BioGRID) [PMID 23275563]; BAG6 (IntAct/BioGRID/HPRD) [PMID 16169070, 33522017].
TOMM20 interacts with BAX (IntAct) [PMID 20300062]; BCL2 (BioGRID/HPRD) [PMID 9119086, 33589622]; BCL2L11 (IntAct) [PMID 18420585]; BCL2L13 (IntAct/BioGRID) [PMID 29568061]; BIRC2 (BioGRID) [PMID 27693792]; BPHL (BioGRID) [PMID 33961781]; BTF3 (BioGRID) [PMID 33644029]; C1orf198 (IntAct/BioGRID) [PMID 29568061]; C9orf72 (IntAct/BioGRID) [PMID 29568061]; CANX (IntAct/BioGRID) [PMID 20627101, 33978709]; CCNF (BioGRID) [PMID 33729478]; CDC23 (IntAct/BioGRID) [PMID 29568061]; CDC73 (IntAct/HPRD) [PMID 16169070]; CDCA3 (IntAct/BioGRID) [PMID 29568061]; CEP126 (IntAct/BioGRID/HPRD) [PMID 16169070]; CHCHD3 (IntAct/BioGRID) [PMID 29568061]; CISD1 (IntAct/BioGRID) [PMID 29568061]; CREB3 (HPRD) [PMID 16169070]; CRYBG3 (IntAct/BioGRID) [PMID 29568061]; CUL2 (BioGRID) [PMID 33961781]; CUL4B (BioGRID) [PMID 28225217]; CYB5B (IntAct/BioGRID) [PMID 29568061]; CYB5R3 (BioGRID) [PMID 35271311]; CYLD (IntAct/BioGRID) [PMID 29568061]; DDRGK1 (BioGRID) [PMID 32807901].
TOMM20 interacts with DHFR (HPRD) [PMID 9119086]; DNAJC11 (BioGRID) [PMID 35271311]; DNM1L (IntAct/BioGRID) [PMID 29568061]; DST (IntAct/BioGRID) [PMID 29568061]; DTX1 (BioGRID) [PMID 32937373]; DVL1 (IntAct/BioGRID) [PMID 29568061]; DYNLL1 (IntAct) [PMID 18420585]; ECH1 (IntAct/BioGRID) [PMID 29568061]; EHBP1 (IntAct/BioGRID) [PMID 29568061]; EIF2S2 (IntAct/BioGRID) [PMID 29568061]; EIF4ENIF1 (IntAct/BioGRID) [PMID 29568061]; ELAVL1 (BioGRID) [PMID 19322201]; ETFA (IntAct/BioGRID) [PMID 29568061]; EXD2 (IntAct/BioGRID) [PMID 29568061]; FAF2 (IntAct/BioGRID) [PMID 22119785, 29568061]; FAM107A (BioGRID) [PMID 33961781]; FAM83B (IntAct/BioGRID) [PMID 29568061]; FBXO7 (BioGRID) [PMID 27503909, 35182481]; FEM1B (BioGRID) [PMID 33961781]; FEZ1 (IntAct/BioGRID/HPRD) [PMID 16169070]; FKBP8 (IntAct/BioGRID) [PMID 29568061, 35271311]; FOXRED1 (BioGRID) [PMID 25678554]; GK (IntAct/BioGRID) [PMID 29568061]; GLI3 (IntAct/BioGRID) [PMID 29568061]; GOLGA3 (IntAct/BioGRID) [PMID 29568061].
TOMM20 interacts with GPATCH1 (IntAct/BioGRID) [PMID 29568061]; H1-5 (IntAct/BioGRID) [PMID 30021884]; H2AC20 (BioGRID) [PMID 33961781]; H2AC21 (BioGRID) [PMID 33961781]; H3-3A (BioGRID) [PMID 33961781]; H3-3B (BioGRID) [PMID 33961781]; H3-7 (BioGRID) [PMID 33961781]; HADHA (IntAct/BioGRID) [PMID 29568061]; HAP1 (IntAct/BioGRID/HPRD) [PMID 16169070]; HK1 (IntAct/BioGRID) [PMID 29568061]; HK2 (IntAct/BioGRID) [PMID 29568061]; HNRNPH1 (BioGRID) [PMID 26760575]; HSD17B10 (BioGRID) [PMID 25591737]; HSPA8 (HPRD) [PMID 15644312]; IARS2 (IntAct/BioGRID) [PMID 29568061]; IMMP2L (IntAct/BioGRID) [PMID 31617661]; IMMT (IntAct/BioGRID) [PMID 29568061]; INF2 (IntAct/BioGRID) [PMID 29568061]; JUN (IntAct) [PMID 25609649]; KIAA1671 (IntAct/BioGRID) [PMID 29568061]; LARP4 (IntAct/BioGRID) [PMID 29568061]; LIMA1 (IntAct/BioGRID) [PMID 26496610]; LSG1 (IntAct/BioGRID) [PMID 29568061]; MACROH2A1 (BioGRID) [PMID 33961781]; MAP1LC3B (BioGRID) [PMID 30907226].
TOMM20 interacts with MAP3K7 (IntAct/BioGRID) [PMID 29568061]; MAPK6 (IntAct/BioGRID) [PMID 26972000]; MAPT (IntAct/BioGRID) [PMID 21958963, 35063084]; MARCHF5 (BioGRID) [PMID 32142684]; MAVS (IntAct/BioGRID) [PMID 29568061]; MFF (IntAct/BioGRID) [PMID 29568061]; MIA3 (IntAct/BioGRID) [PMID 29568061]; MIEF1 (IntAct) [PMID 21701560]; MIEF2 (IntAct) [PMID 21508961]; MIGA1 (IntAct/BioGRID) [PMID 29568061]; MOV10 (BioGRID) [PMID 22658674]; MTARC2 (IntAct/BioGRID) [PMID 29568061]; MTFR1 (IntAct/BioGRID) [PMID 29568061]; MTFR2 (IntAct/BioGRID) [PMID 29568061]; MTHFD1L (IntAct/BioGRID) [PMID 29568061]; MYC (BioGRID) [PMID 35013218]; MYCN (BioGRID) [PMID 35013218]; NCSTN (IntAct/BioGRID) [PMID 26496610]; NDUFB4 (BioGRID) [PMID 22939629]; NDUFS4 (BioGRID) [PMID 22939629]; NEDD1 (IntAct/BioGRID) [PMID 26496610]; NFXL1 (IntAct/BioGRID) [PMID 30021884]; NME3 (IntAct/BioGRID) [PMID 29568061]; NSF (IntAct/BioGRID) [PMID 29568061]; NUDT19 (IntAct/BioGRID) [PMID 29568061].
TOMM20 interacts with NUP107 (IntAct/BioGRID) [PMID 29568061]; NUP133 (IntAct/BioGRID) [PMID 29568061]; NUP155 (IntAct/BioGRID) [PMID 29568061]; NUP160 (IntAct/BioGRID) [PMID 29568061]; NUP205 (IntAct/BioGRID) [PMID 29568061]; NUP93 (IntAct/BioGRID) [PMID 29568061]; NUP98 (IntAct/BioGRID) [PMID 29568061]; NXF1 (BioGRID) [PMID 22658674]; OCIAD1 (IntAct/BioGRID) [PMID 27499296, 29568061]; OPTN (BioGRID) [PMID 31723608]; OTC (BioGRID/HPRD) [PMID 9756929]; OTUD1 (BioGRID) [PMID 33898171]; PABPC4 (IntAct/BioGRID) [PMID 30021884]; PCK2 (IntAct/BioGRID) [PMID 29568061]; PEAK1 (IntAct/BioGRID) [PMID 29568061]; PEX14 (IntAct/BioGRID) [PMID 29568061]; PEX19 (IntAct/BioGRID) [PMID 29568061]; PEX5 (IntAct/BioGRID) [PMID 29568061]; PIK3C2A (IntAct/BioGRID) [PMID 29568061]; PINK1 (IntAct/BioGRID) [PMID 20153330, 22280891, 23885119, 24357652]; PLD6 (IntAct/BioGRID) [PMID 29568061]; PML (IntAct/BioGRID) [PMID 26496610]; POLG (BioGRID) [PMID 33657094]; PPHLN1 (IntAct/BioGRID) [PMID 16169070]; PRC1 (BioGRID) [PMID 31586073].
TOMM20 interacts with PRKAR2A (IntAct/BioGRID) [PMID 29568061]; PRKAR2B (IntAct/BioGRID) [PMID 29568061]; PRKCE (BioGRID) [PMID 20558438]; PRKN (IntAct) [PMID 20153330]; PROSER1 (IntAct/BioGRID) [PMID 29568061]; PTN (IntAct/BioGRID/HPRD) [PMID 16169070]; PTPN1 (IntAct/BioGRID) [PMID 29568061]; RAB1A (BioGRID) [PMID 35271311]; RAB1B (BioGRID) [PMID 35271311]; RAB2A (BioGRID) [PMID 35271311]; RAB7A (BioGRID) [PMID 34432599, 35271311]; RACK1 (IntAct) [PMID 18420585]; RELA (BioGRID) [PMID 36398858]; RHOG (BioGRID) [PMID 31871319]; RHOT2 (IntAct/BioGRID) [PMID 29568061]; RIGI (BioGRID) [PMID 32513696]; RMDN2 (IntAct/BioGRID) [PMID 29568061]; RMDN3 (IntAct/BioGRID) [PMID 29568061]; RNF144B (IntAct) [PMID 20300062]; RPS27A (DIP) [PMID 24896179]; SARM1 (BioGRID) [PMID 23885119]; SASS6 (IntAct/BioGRID) [PMID 29568061]; SCO1 (IntAct/BioGRID) [PMID 29568061]; SCYL2 (IntAct/BioGRID) [PMID 29568061]; SEC63 (BioGRID) [PMID 33961781].
TOMM20 interacts with SEL1L2 (IntAct/BioGRID) [PMID 29568061]; SFXN1 (BioGRID) [PMID 22939629]; SFXN3 (BioGRID) [PMID 22939629]; SLC25A3 (BioGRID) [PMID 22939629]; SLC25A5 (BioGRID) [PMID 26344197]; SLC25A6 (BioGRID) [PMID 26344197]; SMCR8 (IntAct/BioGRID) [PMID 29568061]; SMG7 (IntAct/BioGRID) [PMID 29568061]; SNAP29 (IntAct/BioGRID) [PMID 29568061]; SNAP47 (IntAct/BioGRID) [PMID 29568061]; SNCA (BioGRID) [PMID 27280685]; SRSF1 (BioGRID) [PMID 22939629]; SUFU (IntAct/BioGRID) [PMID 29568061]; SUPT16H (BioGRID) [PMID 33961781]; SYAP1 (IntAct/BioGRID) [PMID 29568061]; SYNPO2L (IntAct/BioGRID) [PMID 30021884]; TAB1 (IntAct/BioGRID) [PMID 29568061]; TACC1 (IntAct/BioGRID) [PMID 29568061]; TACC2 (IntAct/BioGRID) [PMID 29568061]; TDRKH (IntAct/BioGRID) [PMID 29568061]; TEX2 (IntAct/BioGRID) [PMID 29568061]; TIMM17B (BioGRID) [PMID 22939629]; TIMM23 (IntAct) [PMID 21701560]; TMEM131 (IntAct/BioGRID) [PMID 29568061]; TMEM192 (BioGRID) [PMID 33545068].
TOMM20 interacts with TNRC6A (IntAct/BioGRID) [PMID 29568061]; TNRC6B (IntAct/BioGRID) [PMID 29568061]; TNRC6C (IntAct/BioGRID) [PMID 29568061]; TOMM22 (IntAct/BioGRID/HPRD) [PMID 10980201, 10982837, 15644312, 22939629, 27280685, 29568061 and 1 more]; TOMM40 (BioGRID/HPRD) [PMID 10980201, 15644312, 18331822, 22280891, 22939629, 32142684 and 1 more]; TOMM5 (HPRD) [PMID 18331822]; TOMM6 (HPRD) [PMID 18331822]; TOMM7 (IntAct/BioGRID/HPRD) [PMID 18331822, 22939629, 30021884]; TOMM70 (IntAct/BioGRID/HPRD) [PMID 15644312, 22939629, 29568061, 32142684]; TPP1 (IntAct/BioGRID) [PMID 29568061, 33961781]; TRAF6 (BioGRID) [PMID 23885119]; TRAK1 (IntAct/BioGRID) [PMID 29568061]; TRIM25 (BioGRID) [PMID 29117863]; TRIM28 (BioGRID) [PMID 29955894]; TTC1 (IntAct/BioGRID) [PMID 29568061]; TTK (IntAct/BioGRID) [PMID 29568061]; UBA52 (DIP) [PMID 24896179]; UBB (DIP) [PMID 24896179]; UBC (IntAct/DIP/BioGRID) [PMID 24896179, 28943312]; UBE2O (BioGRID) [PMID 36273042]; UBXN4 (IntAct/BioGRID) [PMID 29568061]; UCP1 (BioGRID/HPRD) [PMID 9119086]; UFL1 (BioGRID) [PMID 32807901]; USP30 (IntAct/BioGRID) [PMID 25739811, 29568061, 32142684, 32142685]; USP40 (BioGRID) [PMID 35605301].
TOMM20 interacts with UTP18 (BioGRID) [PMID 33961781]; VAPB (IntAct/BioGRID) [PMID 29568061]; VDAC1 (BioGRID/HPRD) [PMID 9119086, 15644312, 35271311]; VDAC2 (IntAct/BioGRID) [PMID 29568061]; VPS13A (IntAct/BioGRID) [PMID 29568061]; VPS13D (IntAct/BioGRID) [PMID 29568061]; WDR41 (IntAct/BioGRID) [PMID 29568061]; YKT6 (IntAct/BioGRID) [PMID 29568061]; ZC3H18 (BioGRID) [PMID 29298432]; ZC3HAV1 (IntAct/BioGRID) [PMID 29568061]; ZRANB1 (BioGRID) [PMID 35944360].
TOMM20 is in a complex with ECSIT (CORUM) [PMID 17344420]; NDUFS3 (CORUM) [PMID 17344420]; OTC (CORUM) [PMID 10982837]; TOMM22 (IntAct/CORUM) [PMID 10982837, 14681455, 18331822]; TOMM40 (IntAct/CORUM) [PMID 14681455, 18331822]; TOMM5 (IntAct/CORUM) [PMID 14681455, 18331822]; TOMM6 (IntAct/CORUM) [PMID 14681455, 18331822]; TOMM7 (IntAct/CORUM) [PMID 14681455, 18331822]; TOMM70 (IntAct/CORUM) [PMID 14681455, 18331822].